Organism: Homo sapiens
Source: DGIdb

Targets (4):
- PTAFR (platelet activating factor receptor): TTD
- PTGS1 (prostaglandin-endoperoxide synthase 1): TdgClinicalTrial
- TNF (tumor necrosis factor): TdgClinicalTrial
- PTGS2 (prostaglandin-endoperoxide synthase 2): TdgClinicalTrial

Compound: DERSALAZINE
